Panagrellus redivivus: curated Gene Ontology annotations
Source: UniProt-GOA
Evidence codes: ISS sequence or structural similarity

ornithine decarboxylase activity (molecular function, GO:0004586)
- ODC (Ornithine decarboxylase): enables, ISS
